Organism: Schizosaccharomyces pombe
Source: Gene Ontology annotations
Aspect: molecular function
Evidence codes: IBA biological aspect of ancestor; IMP mutant phenotype

Genes annotated directly (1):
- nic1 (plasma membrane NiCoT heavy metal ion transmembrane transporter Nic1): enables, IMP PMID:10748059; IBA

GO term: high-affinity nickel cation transmembrane transporter activity
Catalysis of the high-affinity transfer of nickel (Ni) cations from one side of a membrane to the other. In high-affinity transport the transporter is able to bind the solute even if it is only present at very low concentrations.
Identifier: GO:0044750
Parent terms: is a nickel cation transmembrane transporter activity
